Organism: Homo sapiens
Source: miEAA, HMDD precursor

microRNAs (6):
hsa-mir-20b, hsa-mir-17, hsa-mir-155, hsa-mir-223, hsa-mir-409, hsa-mir-132

microRNA set: Encephalomyelitis
